# MHC class I peptide loading complex

Organism: Gallus gallus
Source: Gene Ontology annotations
Aspect: cellular component
Evidence codes: IBA biological aspect of ancestor; IEA electronic annotation

A large, multisubunit complex which consists of the MHC class I-beta 2 microglobulin dimer, the transporter associated with antigen presentation (TAP), tapasin (an MHC-encoded membrane protein), the chaperone calreticulin and the thiol oxidoreductase ERp57. Functions in the assembly of peptides with newly synthesized MHC class I molecules.

Genes annotated directly (3):
- TAP1 (transporter 1, ATP binding cassette subfamily B member, MHCB region): part of, IBA; IEA
- TAPBP (TAP binding protein): part of, IBA
- TAPBPL (TAP binding protein like): part of, IBA

Genes annotated directly: part of, IEA (4):
- B2M (beta-2-microglobulin)
- CALR (calreticulin)
- PDIA3 (protein disulfide isomerase family A member 3)
- TAP2 (transporter 2, ATP binding cassette subfamily B member, MHCB region)

Identifier: GO:0042824
Synonyms: peptide-loading complex
Parent terms: is a membrane protein complex; is a endoplasmic reticulum protein-containing complex; part of endoplasmic reticulum membrane
Child terms with annotated genes: TAP complex (2); Tapasin-ERp57 complex (1)
